# normal mitochondrial translation

Organism: Schizosaccharomyces pombe
Source: PomBase single-locus phenotype annotations

A metabolism phenotype observed in the vegetative growth phase of the life cycle in which mitochondrial translation is normal (i.e. indistinguishable from wild type).

Genes whose perturbation gives this phenotype (7):
- cbp3 (ubiquinol cytochrome-c reductase assembly protein Cbp3): cbp3delta (deletion, Electrophoretic mobility shift assay data) PMID:22349564
- cbp6 (respiratory chain complex assembly protein Cbp6): cbp6delta (deletion, Electrophoretic mobility shift assay data) PMID:22349564
- img2 (mitochondrial 54S ribosomal protein mL49): img2delta (deletion, gel electrophoresis) PMID:25724335
- mss51 (splicing suppressor Mss51): mss51delta (deletion, Electrophoretic mobility shift assay data) PMID:22349564
- mti3 (mitochondrial translation initiation factor): mti3delta (deletion, Western blot assay) PMID:31350787
- ppr4 (translation regulator Ppr4): ppr4delta (deletion, Electrophoretic mobility shift assay data) PMID:22349564
- trm1 (tRNA (guanine-N2)-dimethyltransferase Trm1): trm1delta (deletion, Other) PMID:37805140

Identifier: FYPO:0004529
Synonyms: normal mitochondrial protein biosynthesis; normal mitochondrial protein synthesis; normal mitochondrial translation during vegetative growth
Parent terms: is a normal cellular process during vegetative growth
